Compounds and their targets, Probes & Drugs
Organism: Homo sapiens

PD195147: SFN (stabiliser; covalent)
PD195149: SFN (stabiliser; covalent)
PD195150: SFN (stabiliser; covalent)
PD195436: SFN (stabiliser; covalent)
PD015729: SFRP1 (biochemical pActivity 5.9)
WAY-316606: SFRP1 (biochemical pActivity 6.3); WNT3 (cellular pActivity 6.19)
WAY-362692: SFRP1 (biochemical pActivity 7.7); WNT3 (cellular pActivity 7.52)
NOJIRIMYCIN: SGA1 (biochemical pActivity 5.2)
PD004966: SGK1 (biochemical pActivity 7.2; cellular pActivity 6.06)
SGK1-IN-4: SGK1 (biochemical pActivity 8.52; cellular pActivity 6.92)
SI-113: SGK1 (cellular pActivity 6.22)
EMD638683: SGK1 (inhibitor; biochemical pActivity 5.52)
PO-322: SGK1 (inhibitor; biochemical pActivity 7.27)
BN-201: SGK2 (activator)
DAT9: SGK3 (cellular pActivity 5.75)
DAT11: SGK3 (cellular pActivity 6.14)
DAT3: SGK3 (cellular pActivity 6.19)
DAT4: SGK3 (cellular pActivity 6.27)
DAT1: SGK3 (cellular pActivity 6.36)
DAT2: SGK3 (cellular pActivity 6.72)
PROTAC SGK3 degrader-1: SGK3 (degrader; biochemical pActivity 6.52; cellular pActivity 6.52); RPS6KB1 (biochemical pActivity 5.75); SGK1 (biochemical pActivity 6.66)
SMS2-IN-1: SGMS1 (cellular pActivity 6.0); SGMS2 (cellular pActivity 7.52)
SMS1-IN-1: SGMS1 (inhibitor; biochemical pActivity 5.68; cellular pActivity 5.68)
Ly93: SGMS2 (biochemical pActivity 6.55)
D-609 potassium: SGMS2 (cellular pActivity 4.25); SGMS1 (cellular pActivity 4.07)
SMS2-IN-2: SGMS2 (inhibitor; biochemical pActivity 7.0); SGMS1 (inhibitor; biochemical pActivity 4.25)
Idroxioleic acid: SGMS2 (modulator); SGMS1 (modulator)
US9522888, 618: SGPL1 (biochemical pActivity 5.26); S1PR1 (biochemical pActivity 6.26)
PD128690: SGPL1 (biochemical pActivity 7.03; cellular pActivity 7.62)
US10166249, Example 695: SGPL1 (biochemical pActivity 7.12); S1PR1 (biochemical pActivity 7.12)
LX-2931: SGPL1 (inhibitor)
LX2931: SGPL1 (inhibitor; biochemical pActivity 4.0)
MATAIRESINOL: SHBG (biochemical pActivity 5.4)
Anhydrosecoisolariciresinol: SHBG (biochemical pActivity 5.58)
PD243578: SHBG (biochemical pActivity 5.66)
TYLOXAPOL: SHBG (biochemical pActivity 5.67); RORC (biochemical pActivity 4.65)
PD047827: SHBG (biochemical pActivity 6.36)
EQUILENIN: SHBG (biochemical pActivity 8.62)
BOLASTERONE: SHBG (biochemical pActivity 8.76)
PD060331: SHBG (biochemical pActivity 9.54)
